microRNA set: modified amino acid binding
Species: Homo sapiens
Database: miEAA, miRPathDB GO Molecular function mature

microRNAs (3):
hsa-miR-1268a, hsa-miR-92a-3p, hsa-miR-4774-3p
